Organism: Mus musculus
Source: miEAA, miRBase Seed family mature

microRNAs (1):
mmu-miR-7000-3p

microRNA set: ACCCACC
